Compound: AT13148
Species: Homo sapiens
Database: Probes & Drugs

Targets (21):
- RPS6KB2 (ribosomal protein S6 kinase B2): cellular pActivity 7.92
- RPS6KA5 (ribosomal protein S6 kinase A5): cellular pActivity 7.92
- AKT1 (AKT serine/threonine kinase 1): biochemical pActivity 7.42
- RPS6KA2 (ribosomal protein S6 kinase A2): cellular pActivity 7.92
- ROCK2 (Rho associated coiled-coil containing protein kinase 2): biochemical pActivity 7.58
- ROCK1 (Rho associated coiled-coil containing protein kinase 1): biochemical pActivity 7.57
- RPS6KA4 (ribosomal protein S6 kinase A4): cellular pActivity 7.92
- AKT3 (AKT serine/threonine kinase 3): biochemical pActivity 7.3
- PRKCD (protein kinase C delta): biochemical pActivity 7.36
- RPS6KA3 (ribosomal protein S6 kinase A3): cellular pActivity 7.92
- AKT2 (AKT serine/threonine kinase 2): biochemical pActivity 6.4
- RPS6KA1 (ribosomal protein S6 kinase A1): biochemical pActivity 7.07
- GRK2 (G protein-coupled receptor kinase 2): biochemical pActivity 6.77
- PRKACA (protein kinase cAMP-activated catalytic subunit alpha): biochemical pActivity 7.82
- PRKACB (protein kinase cAMP-activated catalytic subunit beta): biochemical pActivity 7.85
- RPS6KB1 (ribosomal protein S6 kinase B1): cellular pActivity 7.92
- LATS1 (large tumor suppressor kinase 1): biochemical pActivity 7.57
- SGK3 (serum/glucocorticoid regulated kinase family member 3): biochemical pActivity 7.3
- PKN2 (protein kinase N2): biochemical pActivity 8.05
- RPS6KA6 (ribosomal protein S6 kinase A6): cellular pActivity 7.92
- PKN1 (protein kinase N1): biochemical pActivity 7.6
